Term: stomach
Species: Rattus norvegicus
Database: TISSUES (Jensen lab), knowledge channel; confidence from 1 to 5
Description: A dilatation of the alimentary canal of a vertebrate communicating anteriorly with the esophagus and posteriorly with the duodenum.
Identifier: BTO:0001307
Parent terms: part of gastrointestinal tract
Child terms with annotated genes: abomasum (2); gastric fundus (1); gastric mucosa (2); gastric antrum (2)
Aspect: BrendaTissueOBO

Genes annotated directly: confidence 4, UniProtKB-RC (5):
- Acta2 (actin alpha 2, smooth muscle)
- Atp4b (ATPase H+/K+ transporting subunit beta)
- Fabp3 (fatty acid binding protein 3)
- Slc4a2 (solute carrier family 4 member 2)
- Slc9a2 (solute carrier family 9 member A2)

Further genes annotated to more specific terms (4):
Htr2b, Tff2, Gast, Capn8
